# tRNA surveillance

Organism: Candida dubliniensis CD36
Source: Gene Ontology annotations
Aspect: biological process
Evidence codes: IEA electronic annotation

The set of processes involved in identifying and degrading defective or aberrant tRNAs.

Genes annotated directly (1):
- RAT1 (ssRNA exonuclease): acts upstream of or within, IEA

Identifier: GO:0106354
Parent terms: is a tRNA decay; is a RNA surveillance
